# positive regulation of aggrephagy

Organism: Gallus gallus
Source: Gene Ontology annotations
Aspect: biological process
Evidence codes: IEA electronic annotation; ISS sequence or structural similarity

Any process that activates or increases the frequency, rate or extent of aggrephagy.

Genes annotated directly (4):
- CSNK2A1 (casein kinase 2 alpha 1): involved in, ISS
- HSPB8 (heat shock protein family B (small) member 8): involved in, IEA
- BAG3 (BCL2 associated athanogene 3): involved in, IEA
- HTT (huntingtin): involved in, IEA

Identifier: GO:1905337
Synonyms: up regulation of aggrephagy; up-regulation of aggrephagy; upregulation of aggrephagy
Parent terms: is a positive regulation of macroautophagy; is a regulation of aggrephagy
Regulates: positively regulates aggrephagy
